BIK (Homo sapiens): relations recorded in MSigDB transcription factor motif sets

BIK has its expression controlled by FOXF2; FOXO4; LEF1; RFX1.